# Ehlers-Danlos syndrome spondylodysplastic type 1

Organism: Xenopus tropicalis
Source: Alliance of Genome Resources disease annotations
Evidence codes: IEA electronic annotation

An Ehlers-Danlos syndrome that is characterized by short stature, developmental anomalies of the forearm bones and elbow, and bowing of extremities, in addition to the classic stigmata of Ehlers-Danlos syndrome, including joint laxity, skin hyperextensibility, and poor wound healing and that has material basis in homozygous or compound heterozygous mutation in the B4GALT7 gene on chromosome 5q35.

Associated genes (1):
- b4galt7 (xylosylprotein beta 1,4-galactosyltransferase, polypeptide 7): implicated via orthology, IEA based on B4GALT7 (Hsa)

Identifier: DOID:0080738
Synonyms: B4GALT7-related condition; defective biosynthesis of PDS; defective biosynthesis of proteodermatan sulfate; dermatan sulfate proteoglycan; EDSP1; EDSSLA
Parent terms: is a autosomal recessive disease; is a Ehlers-Danlos syndrome
